Structure: vulval cell
Species: Caenorhabditis elegans
Database: Alliance of Genome Resources curated wild-type expression
Description: Constituent cell of a hermaphrodite vulva.
Identifier: WBbt:0007831
Synonyms: vulval epithelial cell
Parent terms: is a epithelial cell; part of vulva
Child terms with annotated genes: vulA (62); vulB1 (64); vulB2 (63); vulC (70); vulD (79); vulE (67); vulF (71)

Genes expressed here (50):
- apx-1 (Anterior pharynx in excess protein 1;Delta-like protein;EGF-like domain-containing protein): (Nematoda Life Stage, in situ reporter) PMID:23539368
- bed-3 (Zinc finger BED domain-containing protein 3): (Nematoda Life Stage, RNA in situ) PMID:29481869
- C09F5.1 (BRICHOS domain-containing protein;BRICHOS domain-containing protein C09F5.1): (L4 larva Ce, in situ reporter) PMID:29534049
- cdt-2 (WD_REPEATS_REGION domain-containing protein): (Nematoda Life Stage, in situ reporter) PMID:20977703
- ceh-48 (One cut domain family member): (Nematoda Life Stage, in situ reporter) PMID:33378642
- clh-1 (CBS domain-containing protein): (Nematoda Life Stage, in situ reporter) PMID:33492228
- cog-1 (Homeobox domain-containing protein): (Nematoda Life Stage, in situ reporter) PMID:19189954
- daf-2 (Insulin-like receptor subunit beta;Protein kinase domain-containing protein;receptor protein-tyrosine kinase): (all stages Ce, expression assay) PMID:36284093
- efn-4 (Ephrin-4): (Nematoda Life Stage, in situ reporter) PMID:26903502
- egl-13 (HMG box domain-containing protein;Transcription factor egl-13): (Nematoda Life Stage, in situ reporter) PMID:23671427
- egl-30 (Guanine nucleotide-binding protein subunit alpha): (Nematoda Life Stage, immunohistochemistry) PMID:12925583
- fbn-1 (EGF-like domain-containing protein): (Nematoda Life Stage, in situ reporter) PMID:32636811
- fntb-1 (Protein farnesyltransferase subunit beta): (L4 larva Ce, in situ reporter) PMID:27300162
- fos-1 (Transcription factor fos-1): (Nematoda Life Stage, in situ reporter) PMID:15960981
- gmap-2 (GM2 Activator Protein family member): (Nematoda Life Stage, in situ reporter) PMID:36339267
- gvd-1 (Mediator of RNA polymerase II transcription subunit 21): (L4 larva Ce, in situ reporter) PMID:37310364
- kin-36 (Protein kinase domain-containing protein): (Nematoda Life Stage, expression assay) PMID:35324425
- let-23 (Receptor tyrosine-protein kinase let-23;receptor protein-tyrosine kinase): (Nematoda Life Stage, in situ reporter) PMID:24785082
- let-4 (Leucine-rich repeat-containing protein let-4): (L4.6 larva Ce, expression assay) PMID:32975517; (L4.5 larva Ce, expression assay) PMID:32975517; 6 more
- let-653 (Protein let-653): (Nematoda Life Stage, in situ reporter) PMID:27482894; (Nematoda Life Stage, in situ reporter) PMID:32636811
- lgl-1 (Lethal giant larvae homologue 2 domain-containing protein): (Nematoda Life Stage, expression assay) PMID:32005655
- lin-12 (lin-12/Notch intracellular domain): (Nematoda Life Stage, in situ reporter) PMID:23539368
- lin-26 (Transcription factor lin-26): (Nematoda Life Stage, immunohistochemistry) PMID:28135265
- lpr-3 (Lipocalin domain-containing protein): (L4.4 larva Ce, expression assay) PMID:32636811
- mab-10 (NAB transcription cofactor mab-10): (Nematoda Life Stage, RNA in situ) PMID:21862562
- mir-238 (ncRNA): (Nematoda Life Stage, in situ reporter) PMID:38011256
- mir-239.2 (ncRNA): (Nematoda Life Stage, in situ reporter) PMID:38011256
- mlck-1 (Protein kinase domain-containing protein): (Nematoda Life Stage, in situ reporter) PMID:30088798
- mob-4 (MOB-like protein phocein): (adult Ce, in situ reporter) PMID:34428327
- mup-4 (Transmembrane matrix receptor MUP-4): (adult Ce, in situ reporter) PMID:32975517; (L4.9 larva Ce, in situ reporter) PMID:32975517
- nhr-25 (Nuclear hormone receptor family member nhr-25): (Nematoda Life Stage, in situ reporter) PMID:24348269
- pat-3 (Integrin beta pat-3): (Nematoda Life Stage, in situ reporter) PMID:28135265
- prmt-1 (Protein arginine N-methyltransferase 1): (Nematoda Life Stage, in situ reporter) PMID:24140420
- smf-1 (NRAMP-like transporter smf-1): (Nematoda Life Stage, in situ reporter) PMID:19785996
- snf-3 (Sodium- and chloride-dependent betaine transporter): (Nematoda Life Stage, in situ reporter) PMID:24212673
- srab-13 (Serpentine Receptor, class AB (Class A-like)): (Nematoda Life Stage, in situ reporter) PMID:29293491
- srh-130 (Serpentine Receptor, class H): (Nematoda Life Stage, in situ reporter) PMID:29293491
- srx-4 (G-protein coupled receptors family 1 profile domain-containing protein): (Nematoda Life Stage, in situ reporter) PMID:29293491
- swsn-1 (SANT domain-containing protein;SWI/SNF complex subunit SMARCC2;SWIRM-assoc_1 domain-containing protein): (Nematoda Life Stage, in situ reporter) PMID:27207389
- swsn-4 (SWI/SNF chromatin remodeling complex core catalytic subunit swsn-4): (L4 larva Ce, in situ reporter) PMID:27207389; (L3 larva Ce, in situ reporter) PMID:27207389; 2 more
- tat-3 (Phospholipid-transporting ATPase): (adult Ce, in situ reporter) PMID:18831765
- timp-1 (NTR domain-containing protein): (Nematoda Life Stage, in situ reporter) PMID:30992386
- tln-1 (FERM domain-containing protein;I/LWEQ domain-containing protein;Talin central domain-containing protein): (Nematoda Life Stage, in situ reporter) PMID:28135265; (Nematoda Life Stage, immunohistochemistry) PMID:28135265
- tyra-3 (G-protein coupled receptors family 1 profile domain-containing protein): (Nematoda Life Stage, in situ reporter) PMID:31462774
- unc-44 (AO66 ankyrin;Ankyrin-2;Trans-sialidase;UNC-44;ZU5 domain-containing protein): (L4 larva Ce, expression assay) PMID:28087624; (adult Ce, expression assay) PMID:28087624
- vab-10 (Calponin-homology (CH) domain-containing protein;GAR domain-containing protein;Microtubule-actin cross-linking factor 1;Nesprin-1;Spectrin beta chain): (L4 larva Ce, expression assay) PMID:32975517
- vab-23 (C4H2-type domain-containing protein): (Nematoda Life Stage, in situ reporter) PMID:21989912
- wsp-1 (CRIB domain-containing protein): (Nematoda Life Stage, expression assay) PMID:30348801
- wts-1 (Serine/threonine-protein kinase WARTS homolog): (larva Ce, in situ reporter) PMID:19737560; (comma embryo Ce, in situ reporter) PMID:19737560; 5 more
- ZC506.1 (alpha-1,2-Mannosidase): (newly molted young adult hermaphrodite Ce, in situ reporter) PMID:35192599

Further genes annotated to more specific terms (102):
aff-1 alx-1 B0034.1 bam-2 baz-2 best-13 cdf-1 cdh-3 cdt-1 ceh-2 cht-3 csk-1 dab-1 daf-12 daf-6 dhs-31 dpy-31 dre-1 dsl-1 eff-1 egl-17 egl-18 egl-26 egl-38 eor-1
eor-2 evl-20 F44B9.5 flp-10 gpb-1 grd-12 grd-5 grl-10 grl-15 grl-25 grl-31 grl-4 hda-1 ina-1 ins-4 ins-7 itr-1 lag-2 let-413 let-60 lin-11 lin-25 lin-3 lin-36 mab-20
mab-5 magu-4 mig-2 mrp-1 nas-37 nck-1 nhr-57 nhr-67 nhx-5 nid-1 noah-1 npax-2 par-3 pax-2 pax-3 pdfr-1 pepm-1 perm-5 plx-1 pop-1 ptc-3 puf-8 R12E2.7 rabi-1 rcan-1
rfl-1 riok-1 sca-1 sel-2 ser-4 sma-1 smp-1 smp-2 spc-1 sqv-1 sqv-4 sqv-7 src-1 sur-2 sym-1 tat-2 toca-1 unc-129 unc-31 unc-32 unc-53 unc-70 unc-73 vab-19 vang-1
W05B10.4 zmp-1
